Regulation of B Cell Activation (GO:0050864)
Homo sapiens, Enrichr library GO Biological Process 2026

Set type: genes annotated to a Gene Ontology biological process
Resource: http://www.geneontology.org/

Genes (32):
AHR, BANK1, BTLA, CD19, CD22, EBI3, FCGR2B, FCRL3, FOXJ1, IKZF3, IL10, IL12A, IL12RB2, IL27RA, IL4, IL4I1, IL6, LAPTM5, MZB1, NOD2, SAMSN1, SH3KBP1, SLAMF8, SUPT6H, THEMIS2,
TLR9, TNFAIP3, TNFRSF14, TNFSF4, TNIP2, ZFP36L1, ZFP36L2
